Organism: Homo sapiens
Source: ChEA3 tissue library, skin
Content: genes co-expressed with the factor in samples of this tissue

Co-expressed genes (300):
KMT2B SMARCA4 SYMPK PLCG1 ACIN1 POLE EHMT1 ARHGAP33 SRRT DCAF15 HCFC1 ILF3 ZNF316 CCAR2 PAK4 SRCAP ZBTB12 LLGL1 SRRM2 EFNA2 SNRNP200 EWSR1 BRSK2 CAPN15 REXO1
SF1 MTA1 KLHL25 CPSF1 CLASRP MGRN1 DGCR8 CTXN1 STRN4 PHRF1 KDM4B GIGYF1 SIN3B NEURL4 ARVCF TCF3 FBXL19 TMEM121B RHBDL3 SYNGAP1 FAM171A2 CYTH2 SNRNP70 INTS1 TMEM94
MAPK8IP3 SAFB CHERP DNM2 ZC3H18 KHSRP KCNQ2 PRRC2A FUS CACNG7 ARID1A LRRC4B FOXP4 ANKRD11 PTBP1 CSNK1D SETD1A NCOR2 POLR2A PCNX3 B4GALNT4 IGFBPL1 ATXN2L CNOT3 KMT2D
CELSR3 TELO2 SCRIB PRR36 CEP131 UBTF RP11-216N14.5 SMARCB1 PLEKHG2 SF3A2 FIGNL2 CIC TMEM151B CRB2 IGDCC3 PRRC2B SEMA5B MED25 CACTIN MSI1 SOX3 WFIKKN1 MARCKSL1 PPP2R3B AKAP8L
PBX2 BICRA SEC14L1 TONSL BAG6 TNK2 RAI1 BRF1 CPSF7 RANBP3 RABL6 PTOV1 PELP1 MIDN GRAMD1A GAK SPSB4 ZNF512B CBX2 RPTOR RAVER1 ANAPC2 TUBGCP6 PTPN23 MAML1
ZMIZ2 GDF1 MEX3A APC2 NES POM121C CAPN10 GTPBP1 RNF44 CCDC177 BTBD17 TMEM259 SHD RHOT2 CROCC PKD1P6 SUGP2 NELFA SMARCD1 SGSM2 POLD1 EHMT2 MAP1S GATAD2A CRMP1
DNMT1 SEMA4C ATP13A1 PLPPR3 UPF1 SUPT5H WDR6 LIG1 DGKZ PPP1R12C DLG4 PPRC1 SAFB2 GLYR1 NXPH1 LMNB1 MGAT3 CC2D1A FAM193B LENG8 CTB-50L17.10 TAF1C PIAS4 KCNC1 EDC4
SMO ADGRL1 BRSK1 HGS PEG10 GGA3 SPINDOC PPP6R1 INTS11 NDOR1 COL2A1 TIMELESS ANKRD63 SLC25A29 ST8SIA2 MBD3 ZNF444 TNPO2 SBF1 MMD2 CADM4 CELF3 MATCAP1 ANO8 SF3A1
UBE2O MAP2K7 PHF21B PRPF8 NXPH2 TRIM28 SEPTIN3 DDX11 RNPS1 RP11-364B14.3 NCAN CSNK1G2 ESPL1 NUP62 GBX2 WIZ PSD LRIG1 MED15 CTNND2 SREBF2 FZR1 KLHDC8A PKD1 CHRNB2
ANKRD13B SCAP ZNF687 SCRT1 CBARP CNTFR PRR12 ASPSCR1 CKB ARHGEF1 STMN3 NLGN3 BAZ2A TOX3 DPYSL5 FGFBP3 POM121 ANKRD52 FAAP100 TEPSIN PKD1P1 SAMD4B CLK2 SEMA6C UBA1
POU3F4 DENND4B EPN1 TTYH1 CTDP1 SUPT6H GTF3C1 NASP CARM1 NECTIN2 WDR62 MED16 ACAP3 CHTF18 TAOK2 HNRNPAB PRKCSH RBM14 RTEL1 DKKL1 NEUROG2 POU3F2 TTBK1 DPYSL4 SBNO2
PNKP PODXL2 STARD3 ATXN7L3 CNIH2 RPRML SOX1 NEFM NUP210 EFCC1 U2AF2 CCDC85C SH2B1 HRH3 NLGN2 ERBB2 KIFC1 DHX37 ENGASE RGMA CASKIN2 FANCA PATZ1 NACC1 ARHGAP39

Transcription factor: DOT1L (DOT1 like histone lysine methyltransferase)
